dephospho-CoA kinase activity
Caenorhabditis elegans, Gene Ontology annotations

Catalysis of the reaction: 3'-dephospho-CoA + ATP = ADP + CoA + 2 H+.

Identifier: GO:0004140
Parent terms: is a kinase activity; is a phosphotransferase activity, alcohol group as acceptor
Aspect: molecular function
Evidence codes: IBA biological aspect of ancestor; IEA electronic annotation

Genes annotated directly (2):
- Y65B4A.8 (Cytidyltransferase-like domain-containing protein): enables, IEA; IBA
- T05G5.5 (Dephospho-CoA kinase): enables, IEA; IBA
